aggresome assembly
Xenopus tropicalis, Gene Ontology annotations

The aggregation, arrangement and bonding together of a set of components to form an aggresome; requires the microtubule cytoskeleton and dynein.

Identifier: GO:0070842
Parent terms: is a inclusion body assembly
Aspect: biological process
Evidence codes: IBA biological aspect of ancestor

Genes annotated directly (1):
- trim37 (tripartite motif containing 37): involved in, IBA
